Camelus bactrianus: curated Gene Ontology annotations
Source: UniProt-GOA
Evidence codes: ISS sequence or structural similarity

T-helper 17 cell lineage commitment (biological process, GO:0072540)
- IL6 (Interleukin-6): involved in, ISS

brain development (biological process, GO:0007420)
- BGLAP (Osteocalcin): involved in, ISS

cell adhesion mediated by integrin (biological process, GO:0033627)
- ITGB1 (Integrin beta-1): involved in, ISS

cellular response to insulin stimulus (biological process, GO:0032869)
- BGLAP: involved in, ISS

cellular response to low-density lipoprotein particle stimulus (biological process, GO:0071404)
- ITGB1: involved in, ISS

cognition (biological process, GO:0050890)
- BGLAP: involved in, ISS

glucose homeostasis (biological process, GO:0042593)
- IL6: involved in, ISS
- BGLAP: involved in, ISS

hepatocyte proliferation (biological process, GO:0072574)
- IL6: involved in, ISS

interleukin-6-mediated signaling pathway (biological process, GO:0070102)
- IL6: involved in, ISS

learning or memory (biological process, GO:0007611)
- BGLAP: involved in, ISS

liver regeneration (biological process, GO:0097421)
- IL6: involved in, ISS

myoblast differentiation (biological process, GO:0045445)
- ITGB1: involved in, ISS

myoblast fusion (biological process, GO:0007520)
- ITGB1: involved in, ISS

necroptotic signaling pathway (biological process, GO:0097527)
- TNF (Tumor necrosis factor): involved in, ISS

negative regulation of bone development (biological process, GO:1903011)
- BGLAP: involved in, ISS

negative regulation of vasoconstriction (biological process, GO:0045906)
- ITGB1: involved in, ISS

positive regulation of apoptotic process (biological process, GO:0043065)
- TNF: involved in, ISS

positive regulation of cell migration (biological process, GO:0030335)
- ITGB1: involved in, ISS

positive regulation of inflammatory response (biological process, GO:0050729)
- IL13 (Interleukin-13): involved in, ISS

positive regulation of neurotransmitter secretion (biological process, GO:0001956)
- BGLAP: involved in, ISS

positive regulation of protein localization to plasma membrane (biological process, GO:1903078)
- ITGB1: involved in, ISS

positive regulation of receptor signaling pathway via STAT (biological process, GO:1904894)
- IL6: involved in, ISS

receptor internalization (biological process, GO:0031623)
- ITGB1: involved in, ISS

regulation of collagen catabolic process (biological process, GO:0010710)
- ITGB1: involved in, ISS

regulation of glucagon secretion (biological process, GO:0070092)
- IL6: involved in, ISS

regulation of insulin secretion (biological process, GO:0050796)
- IL6: involved in, ISS

regulation of testosterone biosynthetic process (biological process, GO:2000224)
- BGLAP: involved in, ISS

response to activity (biological process, GO:0014823)
- IL6: involved in, ISS

type B pancreatic cell proliferation (biological process, GO:0044342)
- BGLAP: involved in, ISS

vascular endothelial growth factor production (biological process, GO:0010573)
- IL6: involved in, ISS
- TNF: involved in, ISS

cell surface (cellular component, GO:0009986)
- ITGB1: located in, ISS

cytoplasm (cellular component, GO:0005737)
- BGLAP: located in, ISS

extracellular region (cellular component, GO:0005576)
- IFNG (Interferon gamma): located in, ISS
- IL6: located in, ISS
- BGLAP: located in, ISS

focal adhesion (cellular component, GO:0005925)
- ITGB1: located in, ISS

integrin alpha9-beta1 complex (cellular component, GO:0034679)
- ITGB1: part of, ISS

melanosome (cellular component, GO:0042470)
- ITGB1: located in, ISS

membrane (cellular component, GO:0016020)
- ITGB1: located in, ISS

mitochondrial inner membrane (cellular component, GO:0005743)
- MT-CYB (Cytochrome b): located in, ISS

plasma membrane (cellular component, GO:0005886)
- ITGB1: located in, ISS

recycling endosome (cellular component, GO:0055037)
- ITGB1: located in, ISS

hormone activity (molecular function, GO:0005179)
- BGLAP: enables, ISS

integrin binding involved in cell-matrix adhesion (molecular function, GO:0098640)
- ITGB1: enables, ISS

protein heterodimerization activity (molecular function, GO:0046982)
- ITGB1: enables, ISS

structural constituent of bone (molecular function, GO:0008147)
- BGLAP: enables, ISS
